# endocytosis pathway

Organism: Rattus norvegicus
Source: Rat Genome Database Pathway Ontology annotations
Evidence codes: IEA electronic annotation

The endocytic pathway allows for recycling of cargo delivered via the exocytic or secretory routes, uptake of nutrients, internalization of receptors and also, the engulfing of dying cells or of material foreign to the cell. Endocytosis can be subdivided into four pathways: clathrin-mediated and caveolae-mediated endocytosis, micropinocytosis and phagocytosis. Endosomes and lysosomes are central endocytic components responsible for sorting, recycling, or degradation of cargo, as necessary.

Genes annotated directly: IEA from KEGG (218):
Arfgap2, Asap1, Vps37a, Il2rg, Vps4a, RT1-N2, Rab11fip3, RT1-N1, Cltc, Kdr, Vps4b, Smad7, Chmp6, Chmp7, Kit, Rab22a, Pard3, RT1-N3, Eea1, Rab5c, RT1-CE15, RT1-A1, Flt1, Izumo1r, Chmp4b,
Vps25, Stam2, Ap2s1, Chmp2a, RT1-CE3, Pip5k1c, Pard6a, Ret, Ap2b1, Arfgap3, Rab5b, Pld2, Iqsec3, Il2ra, Traf6, Smad3, Egf, RT1-T24-4, RT1-S3, Chmp1a, RT1-CE16, Cblb, Chmp4c, Smurf2, RT1-CE12,
Met, Il2rb, RT1-A2, RT1-CE1, Zfyve16, Rab11b, Psd2, Cav3, Grk5, Psd4, RT1-CE7, RT1-CE14, Folr1, Eps15, RT1-M4, Fgfr4, Smad6, Sh3gl1, Psd3, Acap3, Agap3, Pard6g, Rab11fip4, Arap2, Epn1,
Grk4, Vps37b, Pard6b, Dab2, Rab4a, Grk2, Cav2, Mvb12a, Hgs, Itch, Chmp4bl1, Sh3glb2, RT1-O1, Psd, RT1-CE4, Acap1, Dnm3, Igf1r, Clta, Fgfr3, Cblc, Sh3gl3, Dnajc6, Rhoa, Ldlrap1,
Pdcd6ip, Arrb1, Hspa8, Rab11fip2, RT1-Cl, Hspa1l, F2r, Arf6, Prkcz, Rab11fip1, Nedd4l, Asap2, Nedd4, Snf8, Ehd4, Smad2, RT1-CE10, Src, RT1-CE2, Tfrc, Sh3gl2, Dnm1l, Cav1, Pml, RT1-T18,
Sh3kbp1, Pld1, Tgfb1, Ehd1, Git1, Adrb2, RT1-CE5, Ldlr, Rabep1, Epn3, Chmp1b2, Agap2, Hras, Rab7a, Ccr5, Smap2, Chmp1b, Arfgap1, RT1-CE11, Tgfb3, Hspa1a, Vps37c, RT1-CE13, Mdm2, Rab11a,
Dnm1, Egfr, Acap2, Ap2a2, Folr2, RT1-M2, RT1-M6-2, Ehd3, Wwp1, Csf1r, RT1-M10-ps1, Hspa2, Pip5k1b, Rufy1, RT1-T24-1, Mvb12b, RT1-M3-1, Grk6, Arrb2, Rbsn, Grk3, Cdc42, RT1-A3, Tsg101, Fgfr2,
Vps45, Epn2, Chmp5, Tgfbr2, Tgfb2, Adrb3, Erbb3, Chmp2b, Arap1, RT1-M1-4, Prkci, Cxcr4, RT1-M6-1, Hspa1b, Vta1, Ap2a1, Vps37d, Sh3glb1, Tgfbr1, Git2, Cbl, Ap2m1, Adrb1, Usp8, Stam,
Ehd2, Pip5k1a, Rhoal1, Rab31, Stambp, RT1-M1-2, Grk1, Erbb4, Vps36, Ntrk1, Pdgfra, Agap1, Rab5a, Rnf41, Vps28, Dnm2, Cltb, Zfyve9

Further genes annotated to more specific terms (216):
Actb, Actg1, Akt1, Akt2, Akt3, Amph, Ankrd27, Arpc1a, Arpc1b, Arpc2, Arpc3, Arpc4, Arpc5, Arpc5l, Atp6ap1, Atp6v0a1, Atp6v0a2, Atp6v0a4, Atp6v0b, Atp6v0c, Atp6v0d1, Atp6v0d2, Atp6v0e1, Atp6v0e2, Atp6v1a,
Atp6v1b1, Atp6v1b2, Atp6v1c1, Atp6v1c2, Atp6v1d, Atp6v1e1, Atp6v1e2, Atp6v1f, Atp6v1g1, Atp6v1g2, Atp6v1g3, Atp6v1h, C1r, C3, Calr, Canx, Cd14, Cd209a, Cd209c, Cd209cl2, Cd209e, Cd209l1, Cd36, Cd36l1, Cfl1,
Cfl2, Clec4m, Clec7a, Colec11, Colec12, Comp, Coro1a, Crk, Crkl, Ctsl, Ctss, Cyba, Cybb, Dnajc13, Dock2, Dync1h1, Dync1i1, Dync1i2, Dync1li1, Dync1li2, Dync2h1, Fcar, Fcgr1a, Fcgr2a, Fcgr2b,
Fcgr3a, Gab2, Gsn, Hck, Inpp5d, Itga2, Itga5, Itgam, Itgb1, Itgb2, Itgb3, Itgb5, Lamp1, Lamp2, Lat, Limk1, Limk2, Lyn, M6pr, Map2k1, Mapk1, Mapk3, Marcks, Marcksl1, Marco,
Mbl1, Mbl2, Mpo, Mrc1, Mrc2, Msr1, Myo10, Ncf1, Ncf2, Ncf4, Nos1, Nox1, Nox3, Olr1, Pak1, Pik3c3, Pik3ca, Pik3cb, Pik3cd, Pik3r1, Pik3r2, Pik3r3, Pik3r5, Pikfyve, Pla2g4a,
Pla2g6, Pla2r1, Plcg1, Plcg2, Plpp1, Plpp2, Plpp3, Prkca, Prkcb, Prkcd, Prkce, Prkcg, Ptprc, Rab7b, Rac1, Rac2, Raf1, Rilp, Rps6kb1, Rps6kb2, RT1-Ba, RT1-Bb, RT1-Da, RT1-Db1, RT1-DMa,
RT1-DMb, RT1-DOa, RT1-DOb, RT1-Ha, Scarb1, Scin, Sec22b, Sec61a1, Sec61a2, Sec61b, Sec61g, Sftpa1, Sftpd, Snx1, Snx2, Snx27, Snx3, Snx5, Snx6, Sphk1, Sphk2, Stx12, Stx18, Stx7, Syk,
Tap1, Tap2, Tbc1d5, Tcirg1, Thbs1, Thbs2, Thbs4, Tlr2, Tlr4, Tlr6, Tuba1a, Tuba1b, Tuba1c, Tuba3a, Tuba3b, Tuba4a, Tuba8, Tubal3, Tubb2a, Tubb2b, Tubb3, Tubb5, Tubb6, Vamp3, Vasp,
Vav1, Vav2, Vav3, Vps26a, Vps26b, Vps29, Vps35, Was, Wasf1, Wasf2, Washc1, Washc2c, Washc3, Washc4, Washc5, Wasl

Identifier: PW:0000281
Parent terms: is a cellular trafficking cycle pathway
Child terms with annotated genes: clathrin-mediated endocytosis pathway (1); phagocytosis pathway (251); altered endocytosis pathway (2); endosomal pathway (19)
